Transcription factor: ZNF559 (zinc finger protein 559)
Species: Homo sapiens
Database: ChEA3 tissue library, all tissues
Content: genes co-expressed with the factor in samples of this tissue

Co-expressed genes (300):
IL17A IL26 TRBV30 LRRTM4 DDX59 IL22 TNFSF8 CAMK2D TRAF6 KANSL1L TIMM8AP1 TRAV3 OR11N1P RP11-296O14.2 CTTNBP2 MYBL1 SETDB2 IL17F FASTKD2 UNC79 VDAC1P7 MTND1P32 PLEKHA3P1 ZNF426 RSPRY1
ZNF514 ZNF667 TCF23 SUGT1 CRACR2A AP002962.1 AMER2 MYT1L SACK1C MARCHF6 SLC25A46 ZNF714 WNK3 KCNH7 RP4-635E18.9 ALDOAP1 RP11-720N19.1 HRH4 ST6GAL2 RUNX1T1 ZNF195 VN1R76P CTD-2336H13.1 RP11-455G16.1 RP1-76C18.1
NF1P10 PTBP2 DCP1A ZNF791 VDAC1P5 CLN5 CTD-2583A14.9 AC008565.1 OR4A14P EMC4 FKBP4P1 DNAJC17 SNX14 CTC-281F24.3 CPLX4 ZNF37BP RP11-460G11.2 RP11-619A10.1 RP11-307A17.2 VIP SEPTIN7 RP11-444E17.6 RP11-678L1.1 SOX4 NREP
C3orf70 PKD1L2 ZDHHC15 NPHS1 TIAM2 DBIL5P2 CTD-2554C21.2 TRIM73 POU5F2 CCDC82 C2orf92 PON2 CEACAM22P ZNF382 BCL11A ZNF280D RP11-539G18.1 U40455.1 FAM151B ANKRD36B DDX5 CSNK1A1P1 SLC14A2 CCDC90B RP11-497K15.1
AC156455.2 ELOVL6 OLA1P3 ADAMTS16 KCNV1 RP11-382D8.5 RBM41 GS1-124K5.2 DYNAP RAX2 ZNF347 RPL7L1P10 PHACTR3 RP3-472M2.2 ZNF91 CRPPA C12orf76 ZNF559-ZNF177 CFAP69 PDE6A CIBAR1P2 LRRC1 KRT8P43 ETNK1 SULT1C5P
FUT2BP GPR21 LDHAL6CP LINC02898 SMAD9 TMEM213 ZNF292 N4BP2L2 KLHL28 TBC1D32 ABRAXAS1 SPATA6L EPPIN NFIB ZNF549 FBXO11 RP11-15G8.1 MPLKIP ZBTB25 NYAP2 RP11-453N18.1 HTN1 RP11-113D6.10 RP11-153M7.3 ABC7-42404400C24.1
TEX35 PAPLN ZNF37A YWHAQP5 RP11-159F24.2 HDHD2 ZNF404 AP006285.1 AP006285.2 PPP5D1P BTF3L4 CERS5 ZNF264 ANKS1B SKP1 USP9Y CCDC66 RP11-435I10.4 ZNF605 ASPA GVQW1 RP11-546B8.3 PATE4 KLHL7 LINC02210
MDM4 AC016712.1 HCAR1 SHPRH MTMR8 ANXA2P1 CCDC122 MLLT11 EIF1B ZNF763 BRD8 NXNL2 ZEB2 LCOR ZNF713 EFCAB5 NAT1 ZNF674 DIO2 TUBE1 IRGQ CALM2 MYNN AP003068.18 PNPLA4
MARCHF7 USHBP1 ADD2 OTUD6A TRMT10B ITFG1 ZNF417 AKR1B15 TCF4 FBXL2 MORF4L1P5 STRC EIF4A1P11 TMPRSS11BNL SKINT1L SLC36A2 ZNF470 KCNAB3 TIGD1 ZNF529 CTB-159G17.3 ADGRD2 INPP5B BIVM HIBCH
ZNF442 UBR1 ADAM3A MRPL42 RP1-138B7.4 FAM227A ANKRD36 CFAP92 METTL6 SSBP2 OR7E7P CYB5R5 PIGP FOXL2NB KRABD4 RP11-1G11.2 LSM12P1 SPCS2P4 POC1B C2orf81 ZNF254 RPL23AP36 SMIM8 DNAJC18 RP11-58E21.1
NDUFB4P3 TAF7 OR11A1 AC009967.3 PCDHA9 UBE2N ZNF677 WSB1 AC000367.1 THAP12P9 GALR1 ZNF626 ZNF283 ZNF43 EYS ZNF286B GPR137C ZNF610 DBT AC008072.1 SPATA6 P2RY14 RP11-454F8.2 TMEM170A TRAPPC2
ZNF804B ZNF66 THAP6 AKAP9 ZNF891 CEP19 CEP112 TMC2 WDR33 RP11-169L17.3 AP4S1 CHRM5 RO60 ZSCAN2 TSLIG3C DNTTIP2 FAM153CP ANKRD10 ZNF234 JAKMIP2 RP11-386I23.1 GRIK2 ASB3 ZNF260 AC005176.2
